oxidoreductase activity, acting on paired donors, with incorporation or reduction of molecular oxygen, reduced ascorbate as one donor, and incorporation of one atom of oxygen
Danio rerio, Gene Ontology annotations

Catalysis of an oxidation-reduction (redox) reaction in which hydrogen or electrons are transferred from reduced ascorbate and one other donor, and one atom of oxygen is incorporated into one donor.

Identifier: GO:0016715
Parent terms: is a monooxygenase activity; is a oxidoreductase activity, acting on paired donors, with incorporation or reduction of molecular oxygen
Child terms with annotated genes: dopamine beta-monooxygenase activity (2); peptidylglycine monooxygenase activity (1)
Aspect: molecular function
Evidence codes: IBA biological aspect of ancestor; IEA electronic annotation

Genes annotated directly (3):
- moxd1 (monooxygenase, DBH-like 1): enables, IEA; IBA
- moxd1l (monooxygenase, DBH-like 1, like): enables, IEA; IBA
- pam (peptidylglycine alpha-amidating monooxygenase): enables, IEA
